GO term: hydrolase activity, acting on carbon-nitrogen (but not peptide) bonds, in cyclic amides
Species: Candida albicans SC5314
Database: Gene Ontology annotations
Description: Catalysis of the hydrolysis of any non-peptide carbon-nitrogen bond in a cyclic amide.
Identifier: GO:0016812
Parent terms: is a hydrolase activity, acting on carbon-nitrogen (but not peptide) bonds
Child terms with annotated genes: allantoinase activity (1); dihydroorotase activity (1); 5-oxoprolinase (ATP-hydrolyzing) activity (1); hydroxyisourate hydrolase activity (1)
Aspect: molecular function
Evidence codes: IEA electronic annotation

Genes annotated directly (2):
- DAL1 (allantoinase): enables, IEA
- URA4 (dihydroorotase): enables, IEA

Further genes annotated to more specific terms (2):
CAALFM_C208460CA, HYU1
